DNA (cytosine-5-)-methyltransferase activity (GO:0003886)
Rattus norvegicus, miEAA, GO Annotations indirect mature

microRNAs (1):
rno-miR-29b-3p
